Set: suramin TTD 00011143
Species: Homo sapiens
Database: Enrichr library DSigDB
Set type: genes related to a drug: targets, kinase assay hits, perturbation signatures and literature links
Resource: http://tanlab.ucdenver.edu/DSigDB/DSigDBv1.0/

Genes (18):
CBX1, VDR, MPHOSPH8, USP2, KMT2A, TDP1, POLK, FSHR, HSD17B10, SIRT5, SIRT1, RECQL, USP1, SIRT3, PIN1, EHMT2, FEN1, GLS
